Organism: Caenorhabditis elegans
Source: Gene Ontology annotations
Aspect: biological process
Evidence codes: IBA biological aspect of ancestor; IEA electronic annotation

Genes annotated directly (4):
- pfd-3 (putative prefoldin subunit 3): involved in, IBA
- tbca-1 (Tubulin-specific chaperone A): involved in, IEA; IBA
- tbcb-1 (Tubulin-specific chaperone B): involved in, IEA
- tbcd-1 (Tubulin-specific chaperone D): involved in, IEA

Further genes annotated to more specific terms (3):
tbcc-1 tbce-1 coel-1

GO term: tubulin complex assembly
The aggregation and bonding together of alpha- and beta-tubulin to form a tubulin heterodimer.
Identifier: GO:0007021
Synonyms: tubulin assembly
Parent terms: is a protein-containing complex assembly
Child terms with annotated genes: post-chaperonin tubulin folding pathway (6)
